# Pontine gray

Organism: Mus musculus
Source: Enrichr library Allen Brain Atlas
Set type: genes expressed above or below the brain average in a brain structure
Resource: http://www.brain-map.org/

Up-regulated or higher (301):
A1bg, A1cf, Aarsd1, Abca7, Abcc12, Abcg2, Abhd11, Accs, Acrbp, Adamdec1, Adamts2, Adi1, Adra2a, Ahnak, Aimp2, Akr1b10, Aldh16a1, Alkbh3, Ankrd33, Anln, Antxr2, Anxa4, Apba1, APOBEC3B, Arg1,
Arl9, Arr3, Birc5, Bpifb1, Brca2, Btn1a1, C10ORF88, C14ORF37, C16ORF52, C19ORF47, C1ORF74, Cabp7, Cacng1, Caskin2, Casp2, Catsperg2, Cav1, Ccs, Cd180, Cd209b, Cd46, Cd53, Cdh23, Cela1, Cetn3,
Cfap68, Chrm2, Cideb, Cisd2, Clca2, Clcc1, Clec11a, Clrn3, Cmklr2, Cmtm8, Cnn1, Col18a1, Col27a1, Col9a1, Crebzf, Crhr1, Crip3, Crtac1, Cryba1, Csdc2, Ctf1, Ctsz, CYP4F22, Deptor, Dhrs11,
Dll1, Dnajb13, Dram1, Duoxa1, E2f2, Ears2, Edaradd, Edem1, Egf, Elf4, Elmo3, Elof1, Emilin2, Emp3, Hlf, Ephb3, Esrrg, Etv6, F2, Fabp3, Fam98c, Fars2, Fastkd5, Fbxo17, Fbxo32,
Fez2, Fgf15, Fgfr1, Fgfr4, Fibin, Fkbp3, Foxd4, Foxl1, Frg1, Fstl1, G3bp1, Galnt1, Gbp4, Gfi1b, Gfpt2, Ggct, Ghrhr, Gle1, Glp1r, Glrx5, Gls, Gmppa, Gnat2, Gpr132, Grb7,
Grin2d, Gsta3, Hand1, Haus4, Hck, Ppox, Hes7, Hgd, Hgsnat, Hif3a, Hmgcs2, Hsd17b2, Hsd17b7, Htr6, Idh2, Il13ra1, Ildr1, Impg1, Insl5, Irx1, Irx2, Itgb5, Kank4, Klhl32, Klk10,
Klkb1, Krt14, Krtcap2, Lama1, Lars2, Ldlrap1, Lias, Liph, Lox, Lrsam1, Mab21l2, Mab21l3, Mapk1ip1l, Marco, Mark4, Matn1, Mcm3, Me2, Med27, Med31, Mfsd6l, Mgarp, Mmp3, Mogat1, Mrps18b,
Mtbp, Myl12b, Myo1a, Myo1c, Myom3, MZT2A, Naaladl2, Nab1, NAT6, Nek5, Neu2, Nfyc, Nipsnap3a, Nlrp5, Nlrx1, Nudcd2, Nudt1, Nup210, Nupr1, Ocm, Oma1, OR13C8, Osbpl6, P2rx2, P2ry14,
Pacrgl, Paics, Panx2, Pars2, Parvg, Pcbp3, Pdlim2, Pglyrp2, Phldb2, Pirb, Pknox1, Pla2g4a, Plek2, Pnpla2, Pold2, Pou2af1, Prr5, Ptpn22, Rab30, Rbpms2, Rfc3, Riok1, Rnf115, Zfp36, Rnf152,
Rnps1, Rorc, Rpp21, Rsu1, Rtn2, Rwdd2b, Ryk, Sav1, Scnn1g, Sec16b, Sectm1b, Sema3e, Serping1, Sft2d2, Sgcg, Spp1, Shcbp1, Shroom1, Sipa1l2, Slc17a2, Slc20a1, Slc28a3, Slc30a10, Slc30a4, Slc36a4,
Slc4a1, Slc5a2, Slc6a12, Slc7a6os, Smtnl2, Snap91, Spag1, St6galnac4, Steap3, Stk11ip, SULT1C3, Sytl4, Taf13, Tars1, Tas1r1, TAS2R7, Tbrg4, Tcf19, Tex11, Timp1, Tmc6, Tmcc2, Tmco4, Tmed4, Tmem125,
Tmem161b, Tmem171, Tmem38b, Tmprss11d, Tmub1, Tnni3, Top3b, Trim8, Tsfm, Ttl, Txnrd2, Ube2v1, Upk1b, Usp42, Uxt, Vars1, Vdr, Vma22, Vps37c, Wdr46, Wdr72, Ythdf2, Zbp1, Zc3h12d, Zfp263,
Zfyve19

Down-regulated or lower (300):
Abcc4 Acap3 Acvr1b Adcy2 Ajap1 Amn1 Anks1 Apex1 Arhgap20 Arhgap27 Arhgap44 Arhgef11 Arv1 Astn1 Astn2 Atp2b4 Atp6v0b Atp8a1 Baiap3 Bcor Bloc1s2 Bmper Bpnt2 C1ORF146 C20ORF194
Ca11 Hpca Cacng8 Cadps2 Calb1 Camk1 Cbln2 Cbln4 Ccdc47 Cdh13 Cdh24 Cdh4 Cgn Cgref1 Chat Chchd4 Chrna7 Chst11 Clic1 Clmn Clstn2 Clu Cnbp Cntn4 Cntn5
Cog7 Col24a1 Cpne4 Cpne7 Cryzl1 Csmd3 Ctnnd2 Cul4b Cux2 Ddah1 Ddost Dkk3 Dlg2 Dlk2 Dnm1 Doc2b Dpp10 DYNLT1 Dzip1l E2f5 Egflam Ehd2 Elfn1 Elmo2 Epha8
Ereg Esr1 Fam114a2 Fam151b Fam174a Fam72a Fdxacb1 Fgf13 Fkbp5 Flrt3 Fstl4 Fstl5 Fxyd6 Fxyd7 Gabbr1 Gabra3 Gabrg2 Gad1 Gad2 Galnt13 Galnt14 Galnt6 Gap43 Gdpd1 Gemin8
Gins2 Gnai1 Gng2 Gnptab Gns Gpbp1 Gpc5 Gpm6a Gpr162 Gramd4 Gria1 Gria2 Grid1 Grid2 Grip2 Grm1 H2ac15 Hdac2 Hexa Hexd Hmcn1 Hnrnpm Hps1 Hsdl1 Htr1b
Id1 Il18rap Il1rapl1 Il7r Inf2 Inpp4b Insyn2a Iqce Itgb7 Kansl3 Kcna6 Kcnip4 Khdrbs1 Khdrbs2 Kif26a Kif3a Kremen2 Large1 Lepr Lhx9 Lilra5 Limd2 Lratd1 Lrfn2 Lrrtm3
Ly6h Lypd1 Man1a Man2b2 Map3k15 Med9 Morf4l2 Mras Msrb3 Mtch1 Naa50 Naaa Nalf1 Necab1 Necab3 Nhs Nlgn1 Nme2 Nptx1 Nr4a3 Nwd1 Ogfod1 Optc Panx1 Pcdh11x
Pcdh17 Pcdh20 Pcdha11 Pcdha4 Pcdhga8 Pcdhgb1 Pcdhgb4 Pcdhgb5 Pcdhgc4 Pcgf2 Pds5a Pef1 Penk Pgm2l1 Phax Plxdc2 Pnma3 Pou2f2 Ppp1r11 Ppp3r2 Prag1 Pramel13 Prrg2 Prrg3 Psme2
Ptov1 Ptprg Ptprk Pwwp3b Qpctl Rab39b Rab3b Rab3c Rab9b Ralyl Raph1 Rasgrf2 Rcn1 Rccd1 Rdh11 Rev3l Rgs2 Rims3 Rnf215 Rph3a Rundc3b Rwdd2a Rxfp2 S100a13 Samd14
Sec24d Sema5a Sema6c Sesn3 Sfmbt2 Sgcz Sgms1 Shank2 Shc2 Shisa7 Shisal1 Slc1a2 Slc25a27 Slc26a9 Slc2a2 Slc32a1 Slc35b4 Slc35d3 Slc35f3 Slc41a1 Slitrk1 Slitrk4 Sox2 Spock3 Spop
Sra1 Srebf2 Srfbp1 Srsf7 Stac Stag3 Stk32c Susd4 Synpr Syt1 Syt10 Syt14 Tcerg1l Tet1 Th Thsd7a Thsd7b Tm4sf1 Tmem11 Tmem163 Tmem201 Tmem63c Tmem91 Tmod1 Tox
Trerf1 Trhde Ttc4 Ttll8 Tub Tubb2b Ube2e1 Ubl3 Ugdh Vip Vps37d Vrk1 Vwc2 Zdhhc1 Zdhhc17 Zdhhc2 Zfp365 Zfp637 Zfp664 Zfp804a Zfp830 Zic3 Zmym6 ZNF483 ZNF91
